Organism: Mus musculus
Source: miEAA, GO Annotations indirect mature

microRNAs (2):
- mmu-miR-324-3p
- mmu-miR-24-3p

microRNA set: cellular lipid biosynthetic process (GO:0097384)
